# SREBF2 (sterol regulatory element binding transcription factor 2) (part 2 of 4)

Organism: Homo sapiens
Source: TFLink, small- and large-scale evidence

Targets, continued:
AASDH, BICD2, SAAL1, TROAP, CHCHD5, CBY1, ARHGEF12, IFIT5, ZNF585A, SH3BP5L, TLCD2, GSN, GGCX, TMEM117, ETNK1, PCNP, BAX, FADS1, DGKE, LNX1, ATP1B1, RABGAP1, GHITM, SNTA1, TUFM,
SNRNP48, RNF111, ZNF283, DNAJC8, TAMM41, ARPC4, RFXANK, OAS2, EEF1E1-BLOC1S5, NECTIN2, C1orf116, USP40, DHRS4, ZNF564, RACGAP1, ANAPC10, EEF1G, MYCL, ZCCHC8, C9orf72, QRSL1, XPC, DNAI4, ORC4, DEPDC7,
SLC9D1, ZNF391, ACSL3, POC1B-GALNT4, SUPT3H, MAD1L1, FAM24B, ACCS, DYNC1I1, NCKAP1, ZHX1-C8orf76, ZNF33A, SOX9, ABCC5, NOMO1, MAP1LC3B, CANT1, RAB40C, MT-ND5, DIP2B, TNFAIP6, CKAP2L, ST13, FOSB, LSM12,
AP3M2, STARD9, OCC1, EXOC3, XRCC4, RPS2, FZD2, OSER1, TNPO1, MRPS16, GDI2, GPR21, POLR3GL, LIPT2, MUL1, RPAP1, COMMD7, PRKCSH, BNIP3L, SEC31A, RBMX2, RASSF1, GZF1, GOLGA7, GPC1,
ATP11C, PDAP1, FZD9, AKTIP, GEMIN8, GAMT, CYB5R4, ZNF331, ESRRA, FAM124B, PIK3IP1, SPINDOC, NUAK2, BCL2L13, RNF187, PDXK, LMCD1, IGHE, HPS3, PGBD5, ARRDC2, NAA30, NCOA2, ARL6IP1, COQ10A,
UBA7, MCUB, SLC25A33, MRFAP1L1, ARMH1, PGAP2, DISC1, RNF212B, SLC38A2, NXNL2, PHB2, UTP14A, MRPL10, FH, FCHO1, RUMY2, NEK11, PMS1, SHROOM3, COX5B, NPL, ZNF286B, USP31, CCDC88C, PRKRA,
SOAT2, HOXA13, MAN2C1, TAP1, ARHGEF11, TMEM216, RHOBTB1, TBCD, IL1RAP, EIF1AX, DHX30, RNASE6, ZMAT2, OSBPL1A, SAXO1, WASHC2A, SRSF1, NXF1, MNT, DESI2, EIF3E, HECTD4, SERPINI1, DUSP2, OTUD4,
RBM10, GIPR, KIF22, ZNF808, LILRA2, STN1, HADHA, RNF114, CSNK1G1, ARHGDIA, RING1, RALGPS1, NEGR1, HNRNPUL2, LARP7, TLE2, ZNF524, NDRG2, IFT46, PPIL4, TOMM6, UGDH, DNAAF1, SDF4, IFI16,
C1orf174, FBXL20, HAPSTR1, SELENOO, SKIC2, COQ8B, STAT1, THAP7, KDM3B, SHLD2, POLE2, EIF3I, HCFC1, C8orf44, AP2A1, TMEM39A, TIA1, KNSTRN, MRTO4, GPX3, SLC35G6, TPGS1, LRRC75A, SEPTIN1, LILRB3,
MTPN, CAP1, ATG9A, HDHD2, UBR1, MAPK6, C2orf42, SIRAL1, MAN2B2, ZNF829, TRAPPC3, UBALD1, CD163L1, LHX4, RPS6KA1, DPP3, FAM220A, HSP90B1, GIT1, VAPA, APH1B, MACF1, MCCC2, FLOT1, TLCD3A,
AP2S1, PPFIA1, TRADD, EBF2, PYCR1, THAP8, BBS1, BZW2, GLRX5, SLC71A2, VAMP7, TUBB3, MAN2A1, GGCT, LTV1, ZNF738, NLRC5, CENPW, RP1L1, SLF1, MLLT10, LAT, PPP1R21, DEMA1, ZNF587,
ZNF70, KAT5, CABP4, ZCRB1, DNASE1, SERGEF, TRMT6, CADM4, ACOXL, ATXN7L1, UPK2, SPIDR, L3HYPDH, LONP2, MRPL19, LIME1, EIF3F, RPL39L, TARS1, AP2B1, ZNHIT3, COA3, FREY1, PSMC3IP, PIP4K2C,
OGFOD2, TARDBP, ZC3H12D, MIA2, CALCOCO1, RNASEH1, MBD3L1, TNFAIP1, FAHD1, RAP1GAP2, FNDC3B, CNPY2, C6orf120, COMMD3, NAT10, FSCN1, PIKFYVE, KREMEN1, STAM, TNFRSF9, WIPI2, TMEM127, SS18L2, PLA2G4C, FMC1,
EIPR1, ATXN7L3, MCRIP2, ITK, GLI4, TXNDC12, ORC6, DGAT2, DUSP3, ST6GALNAC4, THBS1, G3BP1, KRABD2, HLCS, SETD1B, ZNF197, ACYP1, RPS24, RPL21, HNRNPH3, PTS, RPL23, VMA12, MUC1, ZCCHC12,
WDR11, MCFD2, NDUFA7, ZC2HC1A, SP1, ZBTB40, MRPS10, TSPAN33, SLC2A9, SLC6A6, TSPYL1, VGF, IER2, ETV1, GPR3, PFN1, PA2G4, ACAT2, WDR59, TSNAXIP1, FSAF1, PSENEN, BRICD5, ANKRD22, DPY19L1,
SPATA2L, EFNA1, CENPN, CTNND1, PPP1R26, SLC46A2, UBE2C, MYT1, PIH1D1, ZNF260, PRDM1, ABLIM3, CLYBL, CDC14B, C5, ZNF484, BAG5, DSTYK, WNT9A, LTA4H, APRT, INPP1, GSTCD, FXYD1, SMTNL2,
TEC, BCR, GMEB2, GNB2, CDAN1, NHLRC1, NAA40, PRICKLE4, CXCL3, MT1G, DESI1, GPA33, RNF168, MFSD8, CLCN4, SEZ6L2, TMEM237, PLXNC1, MRPL30, CACNB1, FUOM, CHID1, MRS2, MTNAP1, ATP2B1,
IDUA, GMDS, DDX59, LGMN, SLC17A5, COX14, ATG3, PREB, NDUFS8, DAGLB, RGS14, TNFRSF10A, GTF2I, RAB1A, SEH1L, CTNNBIP1, FBXL19, EFL1, EBNA1BP2, SFI1, TTC7A, FAM174C, YIF1B, DALRD3, CLPTM1,
ERAP2, CTNS, SLC7A1, CEP192, GNG7, RNMT, DHX29, SRRM1, HOGA1, SLC33A2, UBE2Z, INPP5B, DUSP10, ATP5MF-PTCD1, NF1, EMC2, ALKBH8, SLC25A26, BMAL1, RFC4, GTF2F2, C3AR1, GPANK1, BRD4, RPL18,
ECPAS, LRRC56, CDC34, POU3F1, FAM174A, PAPLN, INPP5D, TBC1D16, PPP4C, ZNF491, HYLS1, RIMS2, GLMN, BOD1L1, ACTR1B, JAZF1, HCLS1, AMBRA1, PER1, PTGR1, ALDH6A1, HSF2, CAB39, LCLAT1, SNRNP40,
COX6B1, ITSN2, DIAPH1, MMGT1, PRPF31, CDH5, FBXO30, CRTC3, POLI, CD7, GSAP, TAOK1, ADGRG3, STX16-NPEPL1, DRAP1, ADGRV1, DBP, PRMT2, RAB35, ORAI1, FBXO27, NMNAT3, PCSK4, SLC6A19, TPST2,
EXTL2, DPYSL2, IRAK3, DDX60L, SKOR1, CDKL3, KLHL5, PEX7, A2M, KANSL1L, H2BC3, EDC3, CHST15, CRABP2, MNDA, PEPD, C22orf39, CXorf58, CCL7, COMMD2, ROM1, ATP6AP2, PITHD1, ZNF232, MARCHF3,
ZDHHC21, MAPK1IP1L, TGOLN2, CTSB, SMIM10L2A, TCEANC2, ZFTA, PRDX1, RDH10, GADD45G, LRFN4, DLG4, ABI3, TICAM1, CYBA, MRPL44, TSC22D1, TMF1, FAM199X, USF1, FAM3A, ATP1A1, NAAA, PRR14, ARTN,
RBPJ, MRPL39, ZNF487, GLIPR1, SLC25A35, HNRNPC, PRSS45P, DACT3, DDX52, CHML, UBE2D2, MPEG1, SNX27, SNX1, PPARG, NPLOC4, SCIN, SNRPB, ESYT2, NOG, UBE2I, PRR4, SCNN1A, TFB2M, MAP4,
ZKSCAN1, MED10, DSN1, IZUMO1, CYP4F3, MPP7, GNL3, IDH3A, SMIM7, GTF2H3, BICD1, GUCD1, H6PD, ADCY3, NRGN, TUBGCP2, OTUD7B, KMT2A, ZNF764, MAPK9, HIP1R, TMEM190, TMEM263, ZNF282, KIF17,
ZNF76, SPG7, BMS1, PABIR1, TNFRSF4, RRAS, OTUB2, EIF3M, PDGFRB, DNAL1, PRORP, GLE1, STOX1, STX5, ZNF680, RSPH1, CMC4, KAT7, KCTD9, MYLK, ADGRG1, CCDC34, EEF2KMT, RTL8B, WDR53,
PCOLCE, ISCA2, MINDY2, ZNF717, LPAR2, SLC16A11, ABHD14A, SLC9A2, ACOT8, NKX3-2, NHLRC4, RETREG1, GRINA, KIF18B, ZNRD2, H1-10, RPAP3, GADD45GIP1, CLEC4A, FCRLB, RBM4, ARHGAP19, ESS2, MTERF3, C8orf82,
KNTC1, C4orf36, H2BC17, NECAB3, ALG14, GMPPA, RARS1, UCK1, DRC10, MTRF1L, ABCB1, TM2D3, AP4E1, ABCD4, AKT3, CSGALNACT2, MAML1, BRD3, ASH2L, H2AC21, TMEM231, SLC25A30, ATL3, JRKL, LYRM4,
CRNKL1, TRAK2, ZNF621, PLPP7, PYCR2, INHBE, KLHL8, PIK3AP1, WNT11, RPS17, URGCP, CD300LF, SFN, IL16, PCMTD2, TRIM33, ZNF705A, SLC12A4, KDM8, CCZ1B, PML, ALDH1A2, C3orf18, BRMS1, FAAP20,
RAB42, CCNL2, RADIL, EML6, XRN1, ARHGEF16, PISD, ENHO, NUP85, KLF15, CBX4, IMMT, SIRT3, MTMR2, ALG13, MAPK15, FUNDC1, GPN1, FAM240C, H2AC6, TSC22D3, MALT1, PNPO, CYB561D2, AGPAT4,
ZNF708, MARCHF2, CST7, UQCRC1, ZNF28, BSG, IL40, SERPINB6, DHFR, C2CD2, ZNF682, SEPTIN5, KDM2A, ZNF516, ARF3, HUWE1, RBMXL1, RIOX1, MRGBP, ACTR3, CCNT1, C12orf43, HLA-B, USP35, SLC11A1,
PEF1, ITPK1, DNAAF8, HMGN2, TMEM60, CUEDC2, SH2B3, NIF3L1, FARP2, KLF13, NXN, RAC2, SNRPE, TRIM24, CEP68, SPCS1, AMD1, PTCD3, ETV3, THEMIS2, CCDC32, TXNL1, GDI1, ANAPC16, EIF3D,
SLC26A2, TBC1D22B, LYRM1, RPL26, TTC8, MADCAM1, C1QL1, IGF1R, ZC3H10, NRSN2, BLM, TRAPPC6B, TBL2, RAB32, XAF1, RNPEPL1, PCBP2, MTHFS, PCLAF, ZKSCAN4, TPRKB, POLDIP2, PIAS4, FADS3, CTSC,
SPOCD1, DENR, PDS5B, CALM2, HAUS8, HTRA2, GBP2, LAMTOR5, PPP3CA, ADAMTSL2, PSMD10, FAM228B, NOC3L, PRPF39, UCP2, CES2, SLC25A14, TTC31, CYP2S1, SPICE1, CYP2R1, DNAH7, PNKD, THBD, PPID,
IVD, GAR1, SYNCRIP, ADGRB1, PTTG1IP, AP3D1, RNF208, BRAT1, ZNF721, ADM, ITGA2, HPS1, SPATA33, CDH15, IER3IP1, LRRC20, S100Z, MECR, ARID5A, FAN1, ARC, ZGPAT, BEST1, TMEM200B, SLC29A2,
TPM1, LYPLA1, UCP1, TNRC6B, SLC25A39, MGAT1, MED7, SOCS1, PRKD3, ZFP14, E2F8, ZNF780A, MATCAP2, CD99L2, F10, RCHY1, CDR2L, ACY1, MRPL3, SAMTOR, ATR, PIGT, AIDA, ANKRD13C-DT, LCORL,
ANAPC2, GGT7, PCNX4, PSMB1, DCUN1D2, IREB2, CPAMD8, METTL16, DENND1A, CACFD1, ITGB3BP, THAP12, KBTBD8, GTPBP6, CCL24, CNTROB, LY6K, FAM219B, AP2A2, SMAP1, SETDB2, MX1, RMDN1, MEA1, PRKCD,
JSRP1, GMCL1, VWA7, PABPN1, MRPL37, WIPF1, PCBD2, KATNBL1, LCN12, ZNF185, EXO1, SNX3, TDRD5, PSTPIP2, UNC13D, ARHGAP40, CNOT3, HELQ, UBOX5, IER5L, SYNPO2, ISG20, CLPX, MRPS31, SRPK1,
APEH, POR, PARN, AP3S1, MVK, RDH13, TLL2, DEPDC1, CCAR1, CHN2, CPPED1, LSM7, ARID2, POLA2, MRPS27, TM4SF19, RAN, RAB2B, SGK2, CLDN6, EIF4A1, MAP3K4, DYNLRB2, FOXQ1, CTCF,
PHF23, SETD4, SP6, RMC1, RPS6KC1, ZNF23, KRT15, FAM162A, BBS9, E2F2, RABGGTA, C11orf91, SNCA, HLA-DMB, CAMK2A, TDP1, MPC2, IFT88, FKBP5, RHBDF1, SLA, SNRPC, ABCE1, SERAC1, BIRC7,
UBP1, XPO5, RPL9, BTC, PSORS1C1, TIGD2, SLC35F5, DCDC2, TEX10, LRRC25, MOAP1, MBD2, MYSM1, PLA2G12A, UBE2A, NSD3, SETD3, LRP10, HSD17B8, SNX5, ATP6V1B2, SMAD6, MESD, ME2, NDUFB10,
RPS16, MRPL45, CMIP, SCARF1, C8G, RGS3, CCDC125, CDCA3, RASGRP2, RASAL2, ATP5MC3, MED11, USE1, LUC7L2, SELENOM, MRPL22, NATD1, CCR2, TXNDC16, GUCY1B1, STARD10, IDI1, EEF1A1, CCNB2, ADAP2,
BZW1, HS3ST1, CHRM4, CCL4L1, BRD10, LIMD2, ACTL6A, KLHL28, XRCC5, C11orf24, DLG2, MRPL38, TBX18, ATP5IF1, PABIR3, GNAS, TFDP2, BLTP3B, YWHAB, ZNF292, ANKRD44, EHMT1, EEF1AKMT1, FGF3, PPP6R2,
WDR43, DDX54, LIMA1, GYS1, SGSM2, ELN, KHDRBS2, RABL3, BAZ1B, FBXL15, ITFG2, CLSTN3, SMAD4, GDPGP1, PPM1B, EML3, HMGXB3, RPS27A, THAP5, NBPF11, PDE4D, BEX2, PAIP2B, WTAP, TRNT1,
HYAL2, CFAP298-TCP10L, UBE2Q1, CHTF18, LEKR1, PIM2, PNPLA7, MAFF, ZFP37, MPG, HMG20A, TTC9C, ZNF436, SHTN1, PSMC5, SUDS3, RBM15B, FRMD4A, ZNF816, ZNF195, NUDT8, VPS72, RBM7, RLN1, MFAP3L,
FYTTD1, ATAD3A, SLC37A2, DEPDC5, EIF4E, CCDC78, TRMU, H2AC12, FOXL1, RAB14, PSMD5, MANEAL, PPP4R3A, RSU1, PTER, KANK1, DRC3, RRAD, ZBTB46, SGSM3, PCYOX1L, MSRB1, PRKCH, GRSF1, EVA1C,
ZNF19, LIG4, MACROH2A1, C5orf15, INO80B, C12orf76, TLR8, ATP13A4, CIC, PSMB8, NIPSNAP3B, DPM1, PTGES, COX6B2, RFT1, MAP3K7CL, WRAP53, SLC25A22, ORC2, DCTN2, MYO1E, STX1A, C2orf76, P2RY2, ZNF513,
SHC1, SNX17, CEP85, C1GALT1, HACD2, NR4A3, ARID3B, GNA15, MBD1, DPH7, CEMIP2, TAF11, PIP5KL1, TPM3, ZNF441, DTX1, RABAC1, CD300C, PRPS1, GATB, C22orf46P, RTL10, DDX41, USP11, ARL6IP5,
C5AR2, TREX1, SNX12, MLLT6, ARG2, RIN3, SNU13, INTS4, SLC35A2, RYBP, ANTXR2, LRRC27, DONSON, PPM1L, TRIT1, CDKN2A, ZNF396, STEAP3, C21orf91, PARP12, STARD7, ECSIT, ENO1, SEMA7A, MORC4,
PARD6B, MAML3, TAF3, CLASRP, MTA2, ZNF384, STOM, RASSF7, PDCL, RPL3, RBM34, PSMA6, PIGS, API5, TTLL12, CLTB, DVL2, UBE2K, TMEM132A, POLR2K, CAMLG, CCDC102B, SCUBE1, EFCAB14, SFXN2,
MAPK1, APC, UIMC1, STAT3, SRRM5, TIMM21, GABBR1, B4GALT1, LIG3, ACACA, DHFR2, ALKBH3, TGIF2, GNAZ, TSPOAP1, LRRC45, ELAPOR2, TMEM205, PIK3R3, DNAJC30, TARS2, JARID2, PSCA, CDC42BPB, SLC30A5,
MAPDA, CORO1C, PIGU, TNFRSF10D, NDST2, FADS2, MUC12, ABCC10, HIPK3, TMEM250, C1orf53, PDK1, MPDU1, SRSF10, C16orf46, ANKRD42, YAF2, FAU, GRWD1, APMAP, RAB29, ANKRD34A, TMEM144, LIN54, SIX2,
TSFM, RBM28, POP4, TBC1D1, SLC39A1, NUPR1, NKIRAS1, CEP95, MOCS2, TTC6, ASAH1, ALDOA, NR2F6, MDGA1, MEI1, DGAT1, HDAC5, FNIP2, TRAF4, NPC1L1, NOP53, DHX16, THAP11, BRIX1, MTTP,
IFNGR2, IFITM2, CASP3, DCAF17, CYBC1, PRR5-ARHGAP8, RAB6A, PI4KB, NDUFAF4, MT-ND6, DHRS12, PSMD2, UHRF2, ARFGAP2, GNG10, MTHFD1, TTC13, INIP, TBX6, TUBG1, MS4A4A, TSPAN3, FAM216A, TMEM191C, CAPN5,
NAA16, TET3, SAR1A, PIMREG, POMZP3, RAI1, MBP, COMMD1, SLC38A3, UGGT1, CREB3L2, PSEN1, MNX1, RUBCNL, CHCT1, DIP2A, TMEM184B, PINLYP, TMC8, HIPK1, SETD2, VMA21, FOXF1, IRF3, RNF10,
RRAGD, PACC1, NAT14, PHF6, CD109, GALM, PSKH1, LDHC, CLK3, RBX1, SIRPB1, LYN, HPS5, BICDL1, UTP20, GAK, PVR, CCDC15, GPN2, TTC38, SLC27A4, ITGA3, S1PR4, ORMDL2, CDNF,
MRAS, MSLNL, FGFR2, COQ4, GCKR, PPP2R5E, HASPIN, SPPL3, NFAT5, ENDOG, MEF2A, ZNF221, SLC2A12, CEP57L1, CCDC92, KGD4, USP8, RCC1L, ERI3, HTR5A, SERPINE1, RNF38, WDR1, SELENOI, ARF4,
CASK, ADGRB2, MYADM, KIF9, MTBP, ELK3, CNGB1, ARK2N, TTL, TSSK6, DTYMK, ICE2, VTA1, E2F6, SLC61A1, PERM1, PRKAR1B, CEP112, HSD17B10, SYNE1, PIK3CD, CDC42EP5, STPG1, PGPEP1, SLBP,
DUSP12, SLC35B3, DLX2, IER5, TTC1, ENPP2, IGSF23, H2AX, PXMP4, GPHN, CYP1A1, TBXAS1, E2F7, TCERG1, DEPDC1B, SLC1A1, CENPX, SLC4A8, ZNF181, ATG2A, NDUFB9, OAZ3, RPS27, HIVEP3, ANO10,
TRAPPC6A, FAM8A1, GTF2H5, TUBGCP5, IFT70B, WDR19, RPS20, AK6, CTDNEP1, ZNF319, RAB40B, PI4K2B, EML2, CYP46A1, HSF4, HIBCH, EXOC2, SERPINH1, CAAP1, DNAAF5, SCRN2, REEP3, TTK, TIAL1, MAD2L1,
ARHGEF9, MORC2, PPFIA4, CTSV, TEP1, YTHDC1, ECI1, MISP3, LPIN2, DLGAP5, COX16, NDST1, P4HA1, STRADA, HBP1, DDX27, LMBRD2, ACSS2, TRIM35, ERMAP, TNS3, ATF7-NPFF, SLC35E3, CDC25C, BOD1,
DNAAF11, NUP62, ZNF43, RABEPK, ZNF547, LACC1, GON4L, ETS1, JUN, DDB2, NCEH1, ALAD, TXNIP, ZFP69B, PSMB2, EIF4E2, MFSD12, SEMA4A, ARHGEF17, PPFIA3, ENY2, TRIM39, RNF123, KCNG1, PWWP2A,
CCNE2, MCAM, KCNN1, CEMP1, SASS6, CNOT7, UBE2W, PLEKHA7, PIGC, ARL3, IL11, CCDC82, RPL30, ERN1, SLC11A2, SCRIB, SCMH1, GSK3B, ATP6V0E2, HNRNPA3, COPS7A, UPRT, FOLR1, CHURC1-FNTB, MAP2K4,
AGPAT5, VPS45, MIMS2, TMEM65, CACNA1B, PIGV, KCTD11, NUP62CL, OSBPL6, RPL13A, HGSNAT, SLC31A1, ZNF610, ITGB7, PUS3, TDP2, MARCHF5, ZNF48, SLC35A5, TAF2, RGS18, CNOT1, CWF19L1, TTC27, PDE2A,
KRT36, FAM20A, BPIFB4, GEMIN7, RDH5, SPG11, SLAIN2, PLS1, ST6GAL1, USP54, CASC3, ASTE1, PLXNA2, NCOA7, NDE1, P4HB, SRI, ALDH1L2, RTN3, RREB1, LMNB1, LST1, CCDC126, UQCRH, UTP15,
PPDPF, CCNL1, RFESD, KLF6, ZNF619, ARIH2OS, C3, TARBP2, SAMD11, PNPLA2, PSMG1, HRH3, EGR4, CSRP1, PIP4P1, NEURL2, ZNF507, LDAH, FIBP, EIF5B, ADAT2, ANKHD1, RNF138, CFAP97, ZHX1,
RNF13, DNAJC21, PBX1, PPP1R12C, CMC1, CAMTA2, EPB41L1, MAP1LC3A, PER2, RPE, SFMBT2, LILRA6, EEF1AKMT2, CCND2, OR6C6, CNOT2, SIRT2, INTU, PLAG1, ARHGEF7, PIF1, TTC32, PUS7L, SRGN, NOXA1,
SUGT1, ZBTB26, RELA, ITGAM, KIF5B, ILDR2, DNAJC6, GXYLT2, RBM12B, ZNF8, IDH2, DYSF, CCDC124, STK32C, PBRM1, NRCAM, UCHL3, ZNF10, ARL6IP4, SLIRP-OT1, LRPPRC, SNRK, FKBP3, CCDC6, ECI2,
RPL34, MRM2, SHISA5, JMJD6, TIFA, ILF2, TIGD4, PCGF1, ZNF563, SNX18, VPS11, CASP5, SENP1, GPX1, ATMIN, DOHH, HERC1, DPAGT1, SENP3, TMEM53, PFKL, CITED4, SINHCAF, COPB2, MAML2,
CCDC28B, NAALADL2, FAM50B, ABCF2, EDRF1, ABRACL, MVB12A, HNRNPA0, RNF169, ZNF709, RBBP6, ZNF268, ANKRD46, NHP2, ZNF354B, FZD5, ACTR10, SNCG, ZNF83, THAP3, ZBTB43, GAS7, BCAT1, C2orf92, WASHC5,
PRMT2IP, RPL6, RNASEH2C, LBX2, PPM1K, IKBKB, INPPL1, IL12RB1, HNRNPH2, RFX3, CARM1, ATP11A, PRDX4, PPIC, LRRN4CL, CABIN1, STAT5A, AHCYL2, CFL1, XKR6, DNTTIP1, MICOS10, KLRG2, SEPTIN9, USP22,
PLK5, SERTAD3, ASS1, ERRFI1, RPS6, HTD2, ARPC4-TTLL3, OTX1, RAB26, NR1H2, FCN1, ZC2HC1C, AIP, RGS20, TSSC4, ZNF321P, PKP3, INF2, PCSK9, ACBD5, DAB1, ZNF223, NFU1, MUS81, C4orf46,
TAOK2, YPEL3, UBE3B, SF3B3, MAPKAP1, MED16, YWHAG, HIRA, CYREN, USP51, HERC3, CTBP1, PRAF2, BTG1, HSF2BP, ENPP3, APTX, PPP1R3G, FLT3, POLG, YDJC, MICB, SURF6, ABHD5, SECISBP2L,
LSR, BDP1, CCL22, ADARB1, VCPKMT, POLR2A, TUBA1B, PLD3, MZB1, ALOX5, EPRS1, AQP9, CAPZB, NIPSNAP2, MAPK8IP3, CEBPZ, GNL3L, PYGB, NAA35, C2orf69, ZFP82, ABCA1, HMGN1, ZNF692, DNAAF6,
KIF14, GVQW3, AKNAD1, DEF8, PSMA3, WDSUB1, FUBP3, MORN1, EPHA2, FRMD3, ANXA4, CXXC1, ZNF460, FCHSD1, AFG2A, MLST8, MTIF3, TOR1AIP1, RALB, MCTP1, DLEU7, RSAD1, POLR1D, BTBD9, ARHGAP29,
SAMSN1, MRPL20, ODF2, RHEX, ADAMTS10, TRMT10A, TMEM234, RASGEF1C, MAD2L2, HYCC1, CCNJ, PARG, MAP3K7, SCYL1, ID1, METRNL, C1orf216, ZNF875, HADHB, HEATR6, CACNA1D, EHBP1, MAP3K1, WNT7B, RACK1,
CELF1, HAGHL, CGGBP1, HERC6, LAGE3, MRPS18A, NFKB1, PHLDA2, DHX35, TRAJ7, RCOR3, MTERF4, TCTA, CBR4, NR4A1, COL7A1, RAB2A, ZNF324B, PLEKHA3, CHPT1, METTL26, FLAD1, CACNG8, PPIE, PLCL2,
RNFT1, TMEM70, PLK3, SHQ1, AIMP2, ZNF407, BMPR2, CCDC14, SYNGR3, MON2, NINJ1, TP53BP1, MEIS1, COX7B, C22orf42, PURA, SLC34A3, DOP1B, ALOXE3, KMT5B, DDX19A, COG5, INTS13, TACC3, EML5,
CCDC22, TUBB2A, WDHD1, CCDC33, TRAPPC8, RHOU, CTDSP2, DNAJC2, TCP11L1, SAMD9, PHF7, NUP214, RIT1, IFT57, C10orf105, TTYH2, MORC3, COQ9, TULP4, WDR81, TTC17, CACNA2D4, FAM193A, WNT10A, PARP6,
SNX13, ECM1, C19orf73, UNC119, FOXN2, WDR91, COPA, PFDN2, DRAM1, KCNJ11, VDAC2, COLGALT1, DNAJC27, ENDOV, PDSS1, HTATSF1, ZFYVE21, SPAG7, STARD13, RPP14, TMEM126B, ATG13, ACTRT3, PGGHG, FGFR1OP2,
ZNF556, PFAS, PNPLA3, NDUFB3, DHX15, ADAT3, DPP9, DUSP23, H2BC26, PCBD1, BTBD1, HAVCR2, OOEP, THOC6, KMT2B, CD300A, DUS3L, NUP37, PGP, NRBF2, PGAM5, COPE, ASCC2, PROCA1, KRTAP5-9,
SLC35D4, TLR7, CHMP7, CCSAP, NDUFA8, RIOK3, KCNE1, PIAS3, RAB5C, RBM3, ZNF791, RAB8A, FXYD3, KRT8, SH2D2A, NISCH, PPP2R5C, ARFIP2, IL5RA, PNPLA6, ZNF584, TEDC2, HAUS5, POLR1E, MED29,
PNP, ZNF577, LRRC49, MCM6, CREBBP, SBDS, FOXA3, NDUFC1, ZNF25, NUDT4B, INTS14, CXCL16, SMURF2, ATP1B2, DNAJC10, INTS6, FASN, ST20, CIBAR2, ACBD7, MEIG1, ZNF75D, ADORA2A, BTBD8, KCTD10,
GTPBP2, SMAD5, DYNLT2, JOSD1, RBAK-RBAKDN, RNF41, KLHL21, SEPTIN10, SUOX, B3GNT3, SOAT1, NECAP1, BCAT2, PANX2, GEN1, STRN4, LIPG, SYP, MRPL48, PSD4, HNRNPR, SNRNP200, CHST13, MAN1A1, DPH3,
BAG3, TMEM38A, TRIM45, PKD2L2, LIN52, UFC1, SFPQ, SANBR, UQCR10, ZNF217, C5orf34, ZNF548, TMEM106A, AP1AR, CYB5A, CHCHD3, IL13RA1, SP4, MOB1A, ZNF561, KDM5B, SCN4B, ZNF546, ERCC5, ANKLE1,
DVL3, PUS10, DEPP1, ZNF665, MSH5, RHPN1, TMEM50B, EYA3, NRN1L, WDR7, NOSIP, MAP4K3, UMPS, EPHB4, YPEL5, PRPF3, TOP6BL, LRIG1, LTC4S, LAMTOR3, SAP30L, SLC27A2, WBP4, ARPC5L, TMEM14B,
TYW1, ARRDC3, DFFA, EXTL3, FAM107B, COL20A1, JPT1, SRMS, BUB1, RHOV, KNL1, HAUS2, CNGA4, PPP1R14B, H2AC7, ZNF410, TRIAP1, SHB, CEMIP, GRAMD1B, FLVCR2, PPP1R9B, G6PC3, CUTA, DSCAML1,
LYPD5, SNTB2, ATXN2, VIM, GHDC, C8orf58, CLEC16A, MTREX, NPR1, TMEM62, TENT5B, PMEL, CDK16, TMEM150B, BBS12, SECISBP2, UFL1, FECH, CLDND2, DDRGK1, TDG, RNF182, MPO, ALDH18A1, PTGER4,
STRBP, RBP1, MRPL47, CCDC12, PRELID3A, DHX9, FBXO3, TNNI2, LIMK2, KMT2E, HAT1, IFT27, RPS15, NPW, ADISSP, POT1, SDSL, DENND2B, ARMC10, RABEP2, STX4, PLXNA3, ABCD1, OSGIN1, CBLB,
QARS1, BAIAP2L2, NTMT1, CSPP1, MARS1, MTX1, NUP35, JAG2, RNF170, LYZL2, DDO, BTBD2, DEGS2, COMTD1, GTF2F1, APOBEC3B, SUMO2, AKAP10, ERV3-1, RICTOR, RTKN, MATK, TMBIM1, IL15, CCR10,
TMEM140, DOC2A, CIAPIN1, ZBTB4, ZNRF3, PKNOX1, RB1CC1, MRPS2, GOLGA5, PBX4, PLEKHF2, RAF1, UBR4, OSGIN2, PANK3, PON1, INO80E, WDR83, IQGAP3, PPARGC1B, ZAR1L, CHRM1, ACOT13, ZSWIM2, PIK3R2,
CNEP1R1, DCLK2, ACVR2A, TMEM198, BTN2A2, NDUFA9, TRMT1, WASF2, C15orf40, SHARPIN, ATP6V1G2, GTF2H4, RIF1, METTL15, ATP5MC1, NMI, PIK3R4, PDXDC1, PRPF40B, MYO1D, PSIP1, RHOA, KCTD13, SLC41A2, ASGR1,
CYSTM1, DDX50, SF3B2, ZNF684, USP36, DDX25, CNNM2, SNF8, MED27, MISP, NT5C2, HARS1, MED19, TNKS, SF3B6, WDR25, YIPF3, TMEM245, PAX5, PRPF19, CALCB, CRTAM, ANKRD60, SLC26A8, METTL5,
SPAG4, APOBR, HTATIP2, ADH5, ACTN3, MARCHF1, PRXL2C, SZT2, LONRF3, MYORG, ZSCAN31, RPL17-C18orf32, AP3M1, MRPS25, ERI2, DCAF11, ZNF565, ZNF595, FHIT, BCL2, SDCBP2, H2BC12, GJB3, CLIP4, TMEM182,
COP1, CRB2, SNAP23, EIF3A, GSTM3, TIGD5, WDR37, MLLT3, RSBN1L, CDCA8, CNTNAP2, PYY, AKR1D1, CHI3L2, SLC36A4, YY1, AUNIP, LCN6, SMIM14, MBTPS2, NRAS, RNF2, POLD3, NUP160, GLO1,
SACS, SLC39A13, ERMP1, NREP, ZNF740, NDUFAF7, USP28, ZNF14, CCNDBP1, SPON2, SPOUT1, ZNF286A, UBE2D3, USP45, ZFPL1, SHOC1, RTF2, RPL41, CDK5RAP3, LIMS1, SH3BP1, GSE1, LRRC8D, S1PR5, INVS,
SLC46A1, RPS5, PDCL3, TAMALIN, KLHL7, RNF122, MAP2K3, SKIDA1, NHSL3, SDK1, DUS4L, GPR183, SPRED2, PTPRE, EVI2A, SRFBP1, OCIAD1, DENND2C, FUBP1, SLC39A3, PBXIP1, COX7A2L, AKT2, SYCE2, SLC2A4,
TMEM150A, SLC25A5, SNUPN, SNX33, ESPNL, RFX7, CYP51A1, CYCS, DNMT3B, GMPR, EFR3A, OSBP, TC2N, ATP5MK, ABHD15, MCTS1, HSPA8, DYNLL1, PSME4, TM9SF4, SSB, ST3GAL3, SRCIN1, ADAM18, ZMIZ2,
PAICS, ZNF775, ARMC2, GOLT1B, CHCHD6, SPDYA, PDLIM5, CIMIP2A, RBBP5, KCTD20, ZNF511-PRAP1, TGS1, C1orf52, B3GALT4, LOC112694756, USP49, ZMYM1, EXOC8, PLAAT3, EGFL7, IGLJ5, KHDRBS1, KAT6B, ZNF316, C16orf95,
DLST, COQ2, SWI5, ZNF470, UEVLD, AP1S1, SERINC3, PLCG1, OGFR, CLHC1, CSTPP1, TMEM170A, AP5M1, TRGJP2, ETV2, CYBRD1, NME2, USP37, ZNF383, ATXN1L, CHPF, PRR5L, CLDND1, TNK1, SPAG17,
KIF15, NCOA5, MORN4, ARL4A, DDX3X, DCUN1D5, TRIB3, DPH6, ACSL1, SLC35F6, TEDC1, LRP1, MAST1, PRIMPOL, ANKRD16, LZTR1, CBARP, DEDD, RAB33B, TMEM218, TRAPPC10, CLIC3, KATNIP, TBC1D17, RHEB,
CXCL8, AAMDC, PIGH, TLNRD1, AKIP1, AKAP3, ZC3H7A, EFNA5, VCP, KCTD5, GNA12, ABL2, SYS1, COX19, HSD17B6, THNSL1, AIF1, ACTR3C, ZRANB3, ORMDL1, EFHC1, ITIH4, FAM53C, FOXRED1, C5AR1,
GTF2E1, ANKRD11, SPOPL, DLL1, CFAP36, PIR, PRDX3, CHST7, BCL2L1, CCM2, RCN3, AURKAIP1, RPL10A, REPIN1, XKR9, PICALM, CLEC2B, NOP58, AREL1, TMEM154, NOL9, LIF, WBP2, RBFA, AIG1,
SPAST, GNAI3, PRMT7, DBI, CDKL2, STK17A, ZNG1B, IFIT3, TECPR1, DENND4A, DOLPP1, CDK12, KIAA1143, FABP6, BLOC1S6, FDXR, PRICKLE3, ANLN, CFAP20, APBB2, TSLIG2, FAM114A2, EVI2B, AURKA, CALML4,
SCN8A, CLBA1, MRPS12, WAC, OIP5, ATXN7L2, KDM4A, FASTKD2, CPSF1, NT5E, ARL6IP6, GDAP2, GCHFR, OMP, KLC4, ZNF160, DIABLO, CLCN6, FAM78A, SDHA, FAIM2, FAM81A, CZIB, CLP1, MZT1,
ZNF653, NCOA3, CHMP4A, ZNF343, CIT, SEC61G, APBB3, PAXX, NLRP1, BACH1, ITIH1, MEAK7, VMAC, YARS1, POLR1C, ATP5MJ, FITM2, PTPRCAP, PTPN13, KLHL22, VEGFA, TNFSF13B, LRR1, FASTKD3, MNMIP1,
SMG5, IRAG2, CPLX3, MRPS30, GARRE1, GLRX3, RBPJL, ZNF736, LIPC, LRPAP1, PRKCE, NECTIN1, MRGPRF, ITGA4, LRRC17, SYS1-DBNDD2, ETHE1, SMARCD2, GPKOW, MAP2K7, STARD4, MERTK, BSCL2, GPX4, CGN,
SEC63, HLA-DPA1, RAD54B, KPRP, MOV10L1, AHSA2P, EBAG9, XPNPEP3, DHX36, RNH1, INTS7, WDCP, APOL2, CHN1, INAFM2, ERCC6, MED1, NAPRT, DBF4B, SEC14L1, PAQR8, KCTD17, ZNF12, BLZF1, KIAA0232,
CSRNP2, PDK2, GMFB, ALDH5A1, SF3B4, MED20, MARCOL, PAFAH1B2, PSMD8, UNKL, ARHGAP21, ANKH, TRABD2A, CCDC85B, BCLAF1, DRD4, ELF4, ITGAX, SERPINB9, CDCA5, OTUD3, TBL1XR1, SCAI, COA4, MRPL12,
NHSL1, RASGRP3, VPS33A, HLA-DQA1, AHDC1, SRGAP2B, DLEU1, AKAP11, MED13, ZNF787, ATP8B4, BLOC1S1, JAK2, ERCC3, EIF2D, SAP30BP, CSAD, TESK2, C20orf96, KIF11, CCDC150, NRM, SEZ6, SIDT2, ZNF766,
SLC30A7, SMUG1, ZP1, ZMYND8, SARDH, ADAMTSL5, ELOC, STT3B, ASB8, ATG101, RAD9B, SPA17, MPHOSPH6, SLC38A10, UBTF, NEURL1, GLT8D2, KIDINS220, GTF2A2, SGTB, SPEF2, FNDC8, RNF220, RRAS2, SFTA2
